Organism: Rattus norvegicus
Source: Alliance of Genome Resources disease annotations
Evidence codes: IEA electronic annotation

Associated genes (4):
- Hras (HRas proto-oncogene, GTPase): implicated via orthology, IEA based on HRAS (Hsa), Hras (Mmu)
- Hrasl1 (HRas proto-oncogene, GTPase like 1): implicated via orthology, IEA based on HRAS (Hsa), Hras (Mmu)
- Rras (RAS related): implicated via orthology, IEA based on RAS1 (Sce)
- Rras2 (RAS related 2): implicated via orthology, IEA based on RAS1 (Sce)

Disease: Costello syndrome
A RASopathy characterized by craniofacial dysmorphology, cardiac defects, mild mental retardation, and high birth weight followed by a failure to thrive and developmental delays.
Identifier: DOID:0050469
Synonyms: CSTLO; faciocutaneoskeletal syndrome; faciocutaneoskeletal syndromes; FCS syndrome; FCS syndromes
Parent terms: is a autosomal dominant disease; is a RASopathy; is a Multiple Abnormalities; is a Craniofacial Abnormalities
